Organism: Homo sapiens
Source: miEAA, NPInter mature

microRNAs (1):
- hsa-miR-106a-3p

microRNA set: RP11-166B2.3
